# cell projection

Organism: Homo sapiens
Source: miEAA, miRPathDB GO Cellular component mature

microRNAs (17):
- hsa-miR-1-3p
- hsa-miR-103a-3p
- hsa-miR-145-5p
- hsa-miR-148b-3p
- hsa-miR-199a-5p
- hsa-miR-19a-3p
- hsa-miR-203a-3p
- hsa-miR-21-5p
- hsa-miR-214-3p
- hsa-miR-3918
- hsa-miR-451a
- hsa-miR-574-5p
- hsa-miR-6132
- hsa-miR-6836-5p
- hsa-miR-6867-5p
- hsa-miR-9-5p
- hsa-miR-99b-3p
